Organism: Candidozyma auris
Source: Gene Ontology annotations
Aspect: biological process
Evidence codes: IEA electronic annotation

Genes annotated directly (2):
- B9J08_001850: acts upstream of or within, IEA
- CJI97_004351: acts upstream of or within, IEA

Further genes annotated to more specific terms (8):
CJI97_002160, CJI97_001704, B9J08_001606, B9J08_004289, B9J08_001975, CJI97_004071, B9J08_003951, CJI97_002826

GO term: IMP biosynthetic process
The chemical reactions and pathways resulting in the formation of IMP, inosine monophosphate.
Identifier: GO:0006188
Synonyms: IMP anabolism; IMP biosynthesis; IMP formation; IMP synthesis
Parent terms: is a purine ribonucleotide biosynthetic process; is a purine ribonucleoside monophosphate biosynthetic process; is a IMP metabolic process
Child terms with annotated genes: 'de novo' IMP biosynthetic process (7); IMP salvage (1)
